SMS (Homo sapiens): relations recorded in MSigDB transcription factor motif sets

SMS has its expression controlled by BACH2; CREB1; E4F1; ELK1; SPI1; TCF3.